Isolated ATP synthase deficiency
Homo sapiens, DisGeNET, curated associations

UMLS: C4757950
Class: Disease or Syndrome

Associated genes (7):
- ATP5F1A (ATP synthase F1 subunit alpha): score 0.30; ORPHANET; 1 papers
- ATP5F1D (ATP synthase F1 subunit delta): score 0.30; ORPHANET; 1 papers
- ATP5F1E (ATP synthase F1 subunit epsilon): score 0.30; ORPHANET; 1 papers
- MT-ATP6 (mitochondrially encoded ATP synthase 6): score 0.30; ORPHANET; 1 papers
- MT-ATP8 (mitochondrially encoded ATP synthase 8): score 0.30; ORPHANET; 1 papers
- ATPAF1 (ATP synthase mitochondrial F1 complex assembly factor 1): score 0.30; ORPHANET; 0 papers
- ATPAF2 (ATP synthase mitochondrial F1 complex assembly factor 2): score 0.30; ORPHANET; 1 papers
